Protein Synthesis: Threonine
Mus musculus, PathWhiz, Enrichment Map gene sets

Identifier: PW120525
Note: members projected from human orthologs

Genes (36):
- Rack1 (receptor for activated C kinase 1)
- Rpl11 (ribosomal protein L11)
- Rpl13a (ribosomal protein L13A)
- Rpl17 (ribosomal protein L17)
- Rpl18 (ribosomal protein L18)
- Rpl18a (ribosomal protein L18A)
- Rpl19 (ribosomal protein L19)
- Rpl22 (ribosomal protein L22)
- Rpl23 (ribosomal protein L23)
- Rpl24 (ribosomal protein L24)
- Rpl26 (ribosomal protein L26)
- Rpl32 (ribosomal protein L32)
- Rpl37 (ribosomal protein L37)
- Rpl39 (ribosomal protein L39)
- Rpl4 (ribosomal protein L4)
- Rpl7 (ribosomal protein L7)
- Rplp1 (ribosomal protein lateral stalk subunit P1)
- Rplp2 (ribosomal protein lateral stalk subunit P2)
- Rps10 (ribosomal protein S10)
- Rps11 (ribosomal protein S11)
- Rps14 (ribosomal protein S14)
- Rps15a (ribosomal protein S15A)
- Rps16 (ribosomal protein S16)
- Rps18 (ribosomal protein S18)
- Rps19 (ribosomal protein S19)
- Rps21 (ribosomal protein S21)
- Rps25 (ribosomal protein S25)
- Rps26 (ribosomal protein S26)
- Rps27 (ribosomal protein S27)
- Rps3 (ribosomal protein S3)
- Rps4x (ribosomal protein S4, X-linked)
- Rps5 (ribosomal protein S5)
- Rps7 (ribosomal protein S7)
- Rps9 (ribosomal protein S9)
- Rpsa (ribosomal protein SA)
- Tars1 (threonyl-tRNA synthetase 1)
